Gene list: KO52
Species: Homo sapiens
Database: Harmonizome dataset COSMIC Cell Line Gene Mutation Profiles
Description: cell line derived from haematopoietic_and_lymphoid_tissue (Cancer Cell Line Encyclopedia)
Set type: cell line
Association: gene-cell line associations by mutation of gene in cell line
Measurement: gene mutation by data aggregation

Genes (485):
ABCA8, ABCA9, ABCB5, ABCD4, ABCG5, ACAA2, ACSBG1, AGL, AGO2, AGPAT5, AHNAK2, AK8, AKAP13, ALPG, ALPK3, ALS2CL, ANKAR, ANKRD30B, ANKRD36, ANKRD36C, ANKRD44, ANO7, AP3D1, APAF1, APBA1,
AQP7, AREL1, ARHGAP19, ARHGAP42, ARL6, ARRDC5, ASGR1, ASH2L, ASXL1, ATG4B, ATP10B, ATP13A2, ATP2A1, BAHCC1, BCAM, BCL2L10, BCL6, BCLAF1, BCS1L, BIVM, BSN, BSPRY, BZW2, CABLES1, CACNA1B,
CACNA1H, CALCOCO1, CAT, CATSPERT, CCDC183, CCDC6, CCDC86, CCN5, CCSAP, CCT5, CD248, CDCP1, CDK5RAP2, CEBPA, CEP112, CES1, CES5A, CFAP44, CFAP65, CGRRF1, CHD1L, CHGB, CHMP7, CHST15, CILP,
CIMIP2A, CKB, CLCN2, CLEC17A, CMTM1, CNTD1, COASY, COL22A1, CPAMD8, CPAP, CPLX3, CPT1B, CRACD, CRYBG1, CSMD3, CSTF3, CYFIP2, CYP26C1, CYP2F1, DCAF15, DDX56, DELEC1, DENND4A, DGKZ, DHX40,
DIRAS3, DIS3L2, DLX4, DMRTB1, DNAH3, DNAI1, DOCK10, DOCK9, DQX1, DRC5, DRC7, DSG2, DYNC2LI1, E2F4, EBPL, EIF3D, ELMO1, EMID1, EML5, ENAH, ENPP3, ENSA, ENTPD3, EPHA1, EPHA6,
ERAP2, EXOSC9, EXTL1, EYS, EZR, FAM169A, FAM53B, FAM86C1P, FANCA, FBXO6, FCGBP, FCHSD1, FEM1A, FGD6, FILIP1, FKBP10, FKBP15, FLRT2, FLRT3, FLT4, FNBP4, FNDC1, FNDC3A, FOXA3, FOXC1,
FREM2, FRMD6, FRMPD2, FZD9, GBA1LP, GCN1, GGT1, GJB4, GNE, GNPTAB, GP1BA, GPS2, GRAP2, GRIK3, GSDMA, GSE1, GSN, GSTA4, GTF2F2, GTF2IRD1, GUF1, H1-2, H1-3, HAT1, HBE1,
HDLBP, HEATR6, HELZ2, HHIPL1, HHIPL2, HIF3A, HMGCL, HP1BP3, HPS4, HPSE, IDNK, IGDCC4, IKBKE, ILF3, INTS1, IRAK4, ISX, ITGA10, KASH5, KCNA5, KCNAB1, KCNJ16, KCNN3, KDM3A, KDM6B,
KERA, KIAA0232, KIAA1549, KIAA1671, KIF14, KIF9, KIR2DL4, KIRREL2, KLKB1, KMT2C, KMT2D, KRT31, KRT35, KRT7, KRT86, KRT9, KRTAP11-1, LAMP1, LCN1, LIN7A, LLGL2, LONP1, LOXHD1, LRFN1, LRIG1,
LRRC71, LSG1, LTBP2, MACF1, MADD, MAGIX, MAMDC4, MAP3K10, MARCHF10, MARCO, MCCC2, MCF2L, MCMDC2, MCPH1, MED1, MEFV, MEGF6, MIA3, MPDZ, MPG, MPHOSPH10, MPP1, MSH6, MST1, MTHFD2L,
MTMR4, MUC16, MUC4, MUC5AC, MUC5B, MYBPC1, MYH8, MYO18B, MYOF, NAA16, NAT10, NAV3, NBEA, NCKAP5L, NEB, NIBAN2, NIN, NIPAL4, NLRP11, NLRP5, NOC4L, NOMO1, NOS1, NPBWR2, NPY4R,
NRAP, NRAS, NSUN2, OBSCN, OBSL1, OR10G2, OR10H3, OR2V2, OR4C13, OR51T1, OSBPL7, OTOP1, PABPC3, PACSIN3, PADI2, PAN2, PAQR4, PCDH15, PCDHA2, PCDHA3, PCDHB11, PCDHB6, PCDHGA5, PCLO, PCNT,
PCSK5, PDE6B, PDIA2, PEX6, PF4, PHB2, PHF11, PHLDB2, PHYKPL, PIKFYVE, PKD1L2, PKD1L3, PKDREJ, PKMYT1, PLB1, PLCH1, PLCH2, PLIN2, PLXNC1, PM20D1, PNLIP, PPM1E, PRAMEF1, PRCC, PRPF6,
PRR12, PRSS53, PTPRH, PTPRZ1, PWWP3B, R3HDM1, RABGAP1L, RAF1, RAPSN, RBBP6, RBM19, RBMXL2, RCAN3, REV3L, RFWD3, RIMS1, RIPK1, RIPOR3, RNASEH1, RNF38, ROBO1, RP1, RPGRIP1, RPL23, RPL28,
RPL9P7, RPP25, RRAS2, RRBP1, RSRC1, RTEL1, RXFP2, RYR2, SAP30BP, SCP2, SDC3, SEC16A, SEC24D, SEMA3A, SENP5, SERINC4, SETD5, SGCB, SHANK2, SIGLEC1, SIN3A, SLC15A2, SLC17A9, SLC25A1, SLC25A34,
SLC27A1, SLC2A1, SLC34A2, SLC5A9, SLC7A4, SLC7A8, SLC9C1, SLITRK6, SMARCA2, SMC1B, SMG1, SNAPC4, SNRNP35, SOX13, SP140, SPEN, SPTBN5, SRSF2, SS18L1, STAG2, STARD9, STAU2, STK11IP, STT3B, SULT1A1,
SUOX, SWT1, SYCP3, SYMPK, SYNM, TAF1L, TAS1R2, TBC1D7, TBCK, TCEAL4, TEKT4, TENT2, TET2, TG, TGM5, TGM6, THADA, THOP1, TMC4, TMC5, TMEM62, TNNI3K, TNRC18, TNRC6B, TONSL,
TP53, TPBG, TRDN, TRIOBP, TRIP6, TRMT1, TRPM2, TRPM7, TRUB2, TSHZ3, TSNAXIP1, TTC7B, TTN, TUBA3C, UBE2C, UGT1A1, UGT1A10, UGT1A3, UGT1A4, UGT1A5, UGT1A6, UGT1A7, UGT1A8, UGT1A9, UNC93A,
UPF2, UPF3A, USP36, USP51, UTS2B, VCAN, VPS13D, VWF, WASHC2C, WDFY1, WRN, XIAP, XKR6, XPNPEP2, YY2, ZC3H11A, ZFHX3, ZNF141, ZNF19, ZNF20, ZNF208, ZNF219, ZNF256, ZNF268, ZNF341,
ZNF420, ZNF541, ZNF556, ZNF564, ZNF607, ZNF611, ZNF626, ZNF69, ZNF878, ZNHIT2
